Organism: Danio rerio
Source: Gene Ontology annotations
Aspect: biological process
Evidence codes: IMP mutant phenotype

Genes annotated directly (1):
- mid1ip1b (MID1 interacting protein 1b): involved in, IMP PMID:30174135

Further genes annotated to more specific terms (7):
ints13 ndel1a ndel1b pard3ab spout1 syne1a tbccd1

GO term: microtubule organizing center localization
Any process in which the microtubule organizing center is transported to, and/or maintained in, a specific location within the cell.
Identifier: GO:0061842
Synonyms: MTOC localization
Parent terms: is a cellular process; is a localization
Child terms with annotated genes: centrosome localization (7)
